Organism: Mus musculus
Source: miEAA, Cellular miRNAome Highly expressed mature

microRNAs (11):
mmu-miR-10a-5p, mmu-miR-302d-3p, mmu-miR-21a-5p, mmu-miR-191-5p, mmu-miR-148a-3p, mmu-miR-26a-5p, mmu-miR-302b-3p, mmu-miR-92b-3p, mmu-miR-302a-3p, mmu-miR-92a-3p, mmu-miR-302a-5p

microRNA set: Highly expressed in Embryonic stem cell
